PMC5676072 F1
Homo sapiens, Enrichr library PFOCR Pathways 2023

Study: PMC5676072
Set type: genes read from a pathway figure of a published paper
Resource: https://pfocr.wikipathways.org/

Genes (11):
- BCOR (BCL6 corepressor)
- GSK3B (glycogen synthase kinase 3 beta)
- GLI1 (GLI family zinc finger 1)
- SHH (sonic hedgehog signaling molecule)
- BCL6 (BCL6 transcription repressor)
- SFRP2 (secreted frizzled related protein 2)
- SIRT2 (sirtuin 2)
- SIRT6 (sirtuin 6)
- SIRT1 (sirtuin 1)
- APC (APC regulator of Wnt signaling pathway)
- DACT1 (dishevelled binding antagonist of beta catenin 1)
